Organism: Homo sapiens
Source: DisGeNET, curated associations
Class: Disease or Syndrome

Associated genes (35):
- AGTR2 (angiotensin II receptor type 2): score 0.30; CTD; 1 papers
- AMELY (amelogenin Y-linked): score 0.30; CTD; 1 papers
- ANG (angiogenin): score 0.30; CTD; 1 papers
- C1QB (complement C1q B chain): score 0.30; CTD; 1 papers
- CACNB3 (calcium voltage-gated channel auxiliary subunit beta 3): score 0.30; CTD; 1 papers
- MS4A1 (membrane spanning 4-domains A1): score 0.30; CTD; 1 papers
- CDH3 (cadherin 3): score 0.30; CTD; 1 papers
- COL11A1 (collagen type XI alpha 1 chain): score 0.30; CTD; 1 papers
- CYP17A1 (cytochrome P450 family 17 subfamily A member 1): score 0.30; CTD; 1 papers
- CFD (complement factor D): score 0.30; CTD; 1 papers
- GABRA1 (gamma-aminobutyric acid type A receptor subunit alpha1): score 0.30; CTD; 1 papers
- GPR34 (G protein-coupled receptor 34): score 0.30; CTD; 1 papers
- IHH (Indian hedgehog signaling molecule): score 0.30; CTD; 1 papers
- MFAP2 (microfibril associated protein 2): score 0.30; CTD; 1 papers
- NFKB1 (nuclear factor kappa B subunit 1): score 0.30; CTD; 1 papers
- PRKN (parkin RBR E3 ubiquitin protein ligase): score 0.30; CTD; 1 papers
- PEX14 (peroxisomal biogenesis factor 14): score 0.30; CTD; 1 papers
- PTGER4 (prostaglandin E receptor 4): score 0.30; CTD; 1 papers
- PTGS1 (prostaglandin-endoperoxide synthase 1): score 0.30; CTD; 1 papers
- RPL5 (ribosomal protein L5): score 0.30; CTD; 1 papers
- SFRP4 (secreted frizzled related protein 4): score 0.30; CTD; 1 papers
- NR2F1 (nuclear receptor subfamily 2 group F member 1): score 0.30; CTD; 1 papers
- TMOD1 (tropomodulin 1): score 0.30; CTD; 1 papers
- MADCAM1 (mucosal vascular addressin cell adhesion molecule 1): score 0.30; CTD; 1 papers
- NMT2 (N-myristoyltransferase 2): score 0.30; CTD; 1 papers
- NXPH2 (neurexophilin 2): score 0.30; CTD; 1 papers
- TMEM59L (transmembrane protein 59 like): score 0.30; CTD; 1 papers
- TMBIM4 (transmembrane BAX inhibitor motif containing 4): score 0.30; CTD; 1 papers
- MAGOHB (mago homolog B, exon junction complex subunit): score 0.30; CTD; 1 papers
- IARS2 (isoleucyl-tRNA synthetase 2, mitochondrial): score 0.30; CTD; 1 papers
- GKN1 (gastrokine 1): score 0.30; CTD; 1 papers
- TIMD4 (T cell immunoglobulin and mucin domain containing 4): score 0.30; CTD; 1 papers
- FGD2 (FYVE, RhoGEF and PH domain containing 2): score 0.30; CTD; 1 papers
- ATP6V0D2 (ATPase H+ transporting V0 subunit d2): score 0.30; CTD; 1 papers
- UOX (urate oxidase (pseudogene)): score 0.30; CTD; 1 papers

Disease: Ovarian Cysts
UMLS: C0029927
